Organism: Rattus norvegicus
Source: miEAA, GO Annotations indirect mature

microRNAs (2):
- rno-miR-7a-5p
- rno-miR-7b

microRNA set: mitochondrial DNA metabolic process (GO:0032042)
